GO term: protein-macromolecule adaptor activity
Organism: Mus musculus
Source: Gene Ontology annotations
Aspect: molecular function
Further genes annotated only to more specific terms: 729
Evidence codes: IBA biological aspect of ancestor; IDA direct assay; IEA electronic annotation; IGI genetic interaction; IMP mutant phenotype; IPI physical interaction; ISO sequence orthology; ISS sequence or structural similarity; TAS traceable author statement
An adaptor activity that brings together two or more macromolecules in contact, permitting those molecules to function in a coordinated way. The adaptor can bring together two proteins, or a protein and another macromolecule such as a lipid or a nucleic acid.
Identifier: GO:0030674
Synonyms: protein binding, bridging
Parent terms: is a molecular adaptor activity
Child terms with annotated genes: guanyl-nucleotide exchange factor adaptor activity (2); soluble NSF attachment protein activity (3); SNAP receptor activity (38); cytoskeletal adaptor activity (27); signaling adaptor activity (139); protein-membrane adaptor activity (67); ubiquitin-like protein reader activity (23); cargo adaptor activity (32); chromatin-protein adaptor activity (157); kinetochore adaptor activity (3); protein-RNA adaptor activity (44); molecular condensate scaffold activity (60); enzyme-substrate adaptor activity (221); autophagy cargo adaptor activity (4)

Genes annotated directly (75):
- Actn2 (actinin alpha 2): enables, TAS PMID:8618961
- Actn3 (actinin alpha 3): enables, TAS PMID:8618961
- Afdn (afadin, adherens junction formation factor): enables, IDA PMID:31264358
- Akirin2 (akirin 2): enables, IDA (has input UniProtKB:Q9BYH8; has input UniProtKB:Q96GM5) PMID:25107474; IEA; ISO
- Ank2 (ankyrin 2, brain): enables, IDA (occurs in heart) PMID:16292983; IMP (occurs in heart) PMID:20610380
- Arpc4 (actin related protein 2/3 complex, subunit 4): contributes to, IEA; ISO
- Axin1 (axin 1): enables, IDA (has input Stk11; has input Prkaa1; part of cellular response to glucose starvation) PMID:24093678; IDA (has input Stk11; has input Prkaa2; part of cellular response to glucose starvation) PMID:24093678; IDA (has input Stk11; has input Prkaa1; part of cellular response to glucose starvation) PMID:25002183; IDA (has input Stk11; has input Prkaa2; part of cellular response to glucose starvation) PMID:25002183
- Baiap2 (brain-specific angiogenesis inhibitor 1-associated protein 2): enables, IDA PMID:24076653; IBA
- Becn1 (beclin 1, autophagy related): enables, IDA PMID:25275521; IBA; IEA; ISO
- Cachd1 (cache domain containing 1): enables, IDA (has input Lrp6; has input Fzd5) PMID:38696577
- Cav1 (caveolin 1, caveolae protein): enables, IDA PMID:25017399
- Cav2 (caveolin 2): enables, IDA PMID:12091389
- Cbx5 (chromobox 5): enables, IPI with Hdac9 PMID:12242305
- Cd3e (CD3 antigen, epsilon polypeptide): enables, IDA (has input Zap70; part of T cell receptor signaling pathway) PMID:10952314; IEA; ISO
- Cnksr1 (connector enhancer of kinase suppressor of Ras 1): enables, ISO; IBA; IEA
- Crk: enables, ISO; IEA
- Ddx20 (DEAD box helicase 20): enables, IDA PMID:12007404
- Dvl2 (dishevelled segment polarity protein 2): enables, IDA (has input Rac1; has input UniProtKB:Q60610) PMID:23109420
- Dvl3 (dishevelled segment polarity protein 3): enables, IDA (has input Rac1; has input UniProtKB:Q13009) PMID:23109420; IDA (has input Rac1; has input UniProtKB:Q60610) PMID:23109420
- Ehd4 (EH-domain containing 4): enables, IDA (part of cell migration involved in sprouting angiogenesis; occurs in endothelial cell; occurs in adherens junction) PMID:33972531; IBA
- Frey1 (Frey regulator of sperm-oocyte fusion 1): enables, IDA (occurs in spermatid; occurs in endoplasmic reticulum membrane) PMID:35960805
- Frmd4a (FERM domain containing 4A): enables, IPI with Pard3 (has input Pard3) PMID:20080746; IPI with Cyth1 (has input Cyth1) PMID:20080746
- Grb10 (growth factor receptor bound protein 10): enables, IDA PMID:9062339
- Grb14 (growth factor receptor bound protein 14): enables, IDA PMID:10713090; IBA
- Grb2 (growth factor receptor bound protein 2): enables, IDA PMID:7689150; IEA; ISO
- Hsh2d (hematopoietic SH2 domain containing): enables, IDA PMID:12960172; IBA
- Hspa8 (heat shock protein family A (Hsp70) member 8): enables, IDA (has input Gpx4; has input Lamp2; part of chaperone-mediated autophagy; part of positive regulation of ferroptosis) PMID:30718432; ISS; ISO
- Idh3b (isocitrate dehydrogenase 3 (NAD+) beta): enables, ISO (part of tricarboxylic acid cycle) PMID:28139779
- Irs1 (insulin receptor substrate 1): enables, IDA (part of insulin receptor signaling pathway; directly positively regulates kinase activator activity) PMID:7542745; IGI with Insr (part of insulin receptor signaling pathway) PMID:9038347; IDA (directly positively regulates kinase activator activity) PMID:9399964
- Irs2 (insulin receptor substrate 2): enables, IDA (part of insulin receptor signaling pathway) PMID:7534300; IDA (part of insulin receptor signaling pathway) PMID:8649419
- Jchain (immunoglobulin joining chain): enables, IDA PMID:17237408
- Kctd12 (potassium channel tetramerisation domain containing 12): enables, IDA PMID:20400944
- Kdg4 (alpha-ketoglutarate dehydrogenase subunit 4): enables, IDA PMID:25165143
- Lamp2 (lysosomal-associated membrane protein 2): enables, IDA (has input Gpx4; part of chaperone-mediated autophagy; part of positive regulation of ferroptosis) PMID:30718432; IEA; ISO
- Lrrc4c (leucine rich repeat containing 4C): enables, IDA (part of positive regulation of excitatory synapse assembly; occurs in dendritic spine membrane; has input Dlg4; directly positively regulates structural constituent of postsynaptic density) PMID:22922712
- Magi1 (membrane associated guanylate kinase, WW and PDZ domain containing 1): enables, IDA PMID:16464232
- Mapre2 (microtubule-associated protein, RP/EB family, member 2): enables, IDA (part of regulation of microtubule polymerization or depolymerization) PMID:27030108; ISS (part of regulation of microtubule polymerization or depolymerization)
- Mcur1 (mitochondrial calcium uniporter regulator 1): enables, IDA PMID:27184846; IMP PMID:27184846; IBA
- Micall1 (microtubule associated monooxygenase, calponin and LIM domain containing -like 1): enables, IDA (part of cell migration involved in sprouting angiogenesis; occurs in endothelial cell; occurs in adherens junction) PMID:33972531
- Mims2 (mitochondrial inner membrane scaffold 2): enables, IDA (part of positive regulation of heme biosynthetic process; occurs in erythroid lineage cell; occurs in mitochondrial inner membrane; has input Ppox; has input Fech) PMID:30366982; ISS; IEA; ISO
- Mis18a (MIS18 kinetochore protein A): enables, IDA (has input Dnmt3b; has input Dnmt3a) PMID:22516971
- Nefl (neurofilament, light polypeptide): enables, IDA PMID:11034913
- Nipsnap2 (nipsnap homolog 2): enables, ISS; IBA; ISO
- Nlrp12 (NLR family, pyrin domain containing 12): enables, IDA (part of negative regulation of non-canonical NF-kappaB signal transduction; has input Traf3; has input Map3k14) PMID:22503542
- Pacsin2 (protein kinase C and casein kinase substrate in neurons 2): enables, IDA (part of cell migration involved in sprouting angiogenesis; occurs in endothelial cell; occurs in adherens junction; has input Micall1; has input Ehd4) PMID:33972531
- Pard6a (par-6 family cell polarity regulator alpha): enables, ISO PMID:14718572
- Peli2 (pellino 2): enables, IPI with Traf6, Irak1 PMID:16831874
- Pex14 (peroxisomal biogenesis factor 14): enables, ISS; IBA; ISO; IEA
- Plin1 (perilipin 1): enables, IDA (directly positively regulates diacylglycerol lipase activity) PMID:16243839; IDA (occurs in lipid droplet; directly positively regulates diacylglycerol lipase activity) PMID:17189257; IBA
- Poldip2 (polymerase (DNA-directed), delta interacting protein 2): enables, IEA; ISO PMID:12522211
- Rab3a (RAB3A, member RAS oncogene family): enables, IDA (part of insulin secretion) PMID:11056535
- Rapgef4 (Rap guanine nucleotide exchange factor (GEF) 4): enables, IDA (occurs in cytosol; directly positively regulates protein-macromolecule adaptor activity) PMID:11056535; IDA (part of adenylate cyclase-activating G protein-coupled receptor signaling pathway; occurs in cytosol) PMID:11056535
- Rapsn (receptor-associated protein of the synapse): enables, IDA (part of skeletal muscle acetylcholine-gated channel clustering; has input Chrna9) PMID:18420419
- Rimbp2 (RIMS binding protein 2): enables, IBA; ISO PMID:31848688
- Rims2 (regulating synaptic membrane exocytosis 2): enables, IDA (directly positively regulates protein-macromolecule adaptor activity) PMID:11056535; ISO PMID:16052212
- Rptor (regulatory associated protein of MTOR, complex 1): enables, ISS; IBA; ISO
- Sharpin (SHANK-associated RH domain interacting protein): enables, IMP (part of positive regulation of canonical NF-kappaB signal transduction) PMID:34755089
- Shc1 (src homology 2 domain-containing transforming protein C1): enables, IDA (part of B cell receptor signaling pathway; directly positively regulates guanyl-nucleotide exchange factor adaptor activity) PMID:9199344
- Slc35d3 (solute carrier family 35, member D3): enables, IDA (has input Becn1; has input Atg14; has input Pik3c3) PMID:27171858
- Snapin (SNAP-associated protein): enables, IDA (part of insulin secretion) PMID:21356520
- Snx27 (sorting nexin family member 27): enables, IBA; IEA
- Spocd1 (SPOC domain containing 1): enables, IDA PMID:39294378; IBA
- Sqstm1 (sequestosome 1): enables, IDA PMID:33397898; IEA; ISO
- Stap1: enables, IDA PMID:10679268
- Strn3 (striatin, calmodulin binding protein 3): enables, ISS; IBA; ISO
- Strn4 (striatin, calmodulin binding protein 4): contributes to, ISO | enables, ISS; IBA; IEA; ISO
- Stub1 (STIP1 homology and U-Box containing protein 1): enables, TAS PMID:16307917
- Stx1a (syntaxin 1A (brain)): enables, ISO; IEA
- Stxbp2 (syntaxin binding protein 2): enables, ISS (has input UniProtKB:O75558; has input UniProtKB:Q9BV40; has input UniProtKB:O00161; part of SNARE complex assembly; part of cytotoxic T cell degranulation); IEA; ISO
- Sufu (SUFU negative regulator of hedgehog signaling): enables, IDA (has input Gli3; has input Gsk3b; part of positive regulation of protein processing; part of negative regulation of smoothened signaling pathway) PMID:19622347
- Tchh (trichohyalin): enables, IDA PMID:12853460; IBA
- Tulp3 (TUB like protein 3): enables, IDA (has input Gpr161; part of protein localization to non-motile cilium; part of intraciliary anterograde transport; part of negative regulation of smoothened signaling pathway) PMID:34346313; IDA (has input Sirt1; has input Atp6v1e1; part of cellular response to glucose starvation; part of negative regulation of TORC1 signaling) PMID:39695235; IDA (has input Gpr45; has input intraciliary transport particle A; part of protein localization to non-motile cilium) PMID:40472089; IEA; 1 more
- Uaca (uveal autoantigen with coiled-coil domains and ankyrin repeats): enables, IMP PMID:15271982
- Ulk4 (unc-51-like kinase 4): enables, IDA (has input Gli2; has input Stk36; part of positive regulation of smoothened signaling pathway; occurs in ciliary tip) PMID:38096226; IEA; ISO
- Zfp748 (zinc finger protein 748): enables, IPI with Sry (has input Sry) PMID:19850934; IPI with Trim28 (has input Trim28) PMID:19850934

Genes annotated directly: enables, IEA; ISO (70):
- Csnk2b (casein kinase 2, beta polypeptide)
- Arf6 (ARF GTPase 6)
- Sh2d1a (SH2 domain containing 1A)
- Krtcap2 (keratinocyte associated protein 2)
- Bcl3 (B cell leukemia/lymphoma 3)
- Pptc7 (PTC7 protein phosphatase homolog)
- Trim6 (tripartite motif-containing 6)
- Spaca6 (sperm acrosome associated 6)
- Morc3 (microrchidia 3)
- Exoc7 (exocyst complex component 7)
- Amfr (autocrine motility factor receptor)
- Mlst8 (MTOR associated protein, LST8 homolog (S. cerevisiae))
- Atp1b3 (ATPase, Na+/K+ transporting, beta 3 polypeptide)
- Acad9 (acyl-Coenzyme A dehydrogenase family, member 9)
- Ddb1 (damage specific DNA binding protein 1)
- Cep97 (centrosomal protein 97)
- Ubl7 (ubiquitin-like 7 (bone marrow stromal cell-derived))
- Arhgap26 (Rho GTPase activating protein 26)
- Ncstn (nicastrin)
- Pcm1 (pericentriolar material 1)
- Atp1b2 (ATPase, Na+/K+ transporting, beta 2 polypeptide)
- Arrb2 (arrestin, beta 2)
- Tasor (transcription activation suppressor)
- Nck1
- Tradd (TNFRSF1A-associated via death domain)
- Men1 (multiple endocrine neoplasia 1)
- Morn3 (MORN repeat containing 3)
- Dync1li1 (dynein cytoplasmic 1 light intermediate chain 1)
- Optn (optineurin)
- Tax1bp1 (Tax1 (human T cell leukemia virus type I) binding protein 1)
- Timm29 (translocase of inner mitochondrial membrane 29)
- Calr (calreticulin)
- Arrb1 (arrestin, beta 1)
- Pycard (PYD and CARD domain containing)
- Fkbp5 (FK506 binding protein 5)
- Rab11fip3 (RAB11 family interacting protein 3 (class II))
- Tyrobp (TYRO protein tyrosine kinase binding protein)
- Cdyl (chromodomain protein, Y chromosome-like)
- Mad2l2 (MAD2 mitotic arrest deficient-like 2)
- Erlec1 (endoplasmic reticulum lectin 1)
- Trim17 (tripartite motif-containing 17)
- Dgcr8 (DGCR8, microprocessor complex subunit)
- Fadd (Fas associated via death domain)
- Cradd
- Traf1 (TNF receptor-associated factor 1)
- Ercc2 (excision repair cross-complementing rodent repair deficiency, complementation group 2)
- Trim32 (tripartite motif-containing 32)
- Chic2 (cysteine-rich hydrophobic domain 2)
- Ranbp2 (RAN binding protein 2)
- Gmeb1 (glucocorticoid modulatory element binding protein 1)
- Racgap1 (Rac GTPase-activating protein 1)
- Ttc1 (tetratricopeptide repeat domain 1)
- Zc3h18 (zinc finger CCCH-type containing 18)
- Tomm70a (translocase of outer mitochondrial membrane 70A)
- Ddx6 (DEAD-box helicase 6)
- Ppp1r21 (protein phosphatase 1, regulatory subunit 21)
- Sart3 (squamous cell carcinoma antigen recognized by T cells 3)
- Cntln (centlein, centrosomal protein)
- Iqcb1 (IQ calmodulin-binding motif containing 1)
- Bcl10 (B cell leukemia/lymphoma 10)
- Atp1b1 (ATPase, Na+/K+ transporting, beta 1 polypeptide)
- Traf6 (TNF receptor-associated factor 6)
- Rev1 (REV1, DNA directed polymerase)
- Col1a2 (collagen, type I, alpha 2)
- Nmd3
- Cstpp1 (centriolar satellite-associated tubulin polyglutamylase complex regulator 1)
- Rad54b (RAD54 homolog B (S. cerevisiae))
- Cpt1a (carnitine palmitoyltransferase 1a, liver)
- Traf2 (TNF receptor-associated factor 2)
- Bag3 (BCL2-associated athanogene 3)

Genes annotated directly: enables, IBA (92):
- Aaas (achalasia, adrenocortical insufficiency, alacrimia)
- Apbb1ip (amyloid beta precursor protein binding family B member 1 interacting protein)
- Arpc5 (actin related protein 2/3 complex, subunit 5)
- Arpc5l (actin related protein 2/3 complex, subunit 5-like)
- Baiap2l1 (BAI1-associated protein 2-like 1)
- Baiap2l2 (BAI1-associated protein 2-like 2)
- Becn2 (beclin 2)
- Cd2ap (CD2-associated protein)
- Cep55 (centrosomal protein 55)
- Clnk (cytokine-dependent hematopoietic cell linker)
- Cnksr2 (connector enhancer of kinase suppressor of Ras 2)
- Cnksr3 (Cnksr family member 3)
- Commd1 (COMM domain containing 1)
- Cox7a1 (cytochrome c oxidase subunit 7A1)
- Cox7a2 (cytochrome c oxidase subunit 7A2)
- Dtl (denticleless E3 ubiquitin protein ligase)
- Ehd1 (EH-domain containing 1)
- Ehd2 (EH-domain containing 2)
- Ehd3 (EH-domain containing 3)
- Eloc (elongin C)
- Epc1 (enhancer of polycomb homolog 1)
- Epc2 (enhancer of polycomb homolog 2)
- Eps15 (EGFR pathway substrate 15)
- Eps15l1 (EGFR pathway substrate 15-like 1)
- Erg28 (ergosterol biosynthesis 28)
- Fga (fibrinogen alpha chain)
- Gid8 (GID complex subunit 8)
- Grb7 (growth factor receptor bound protein 7)
- Ilk (integrin linked kinase)
- Ints6l (integrator complex subunit 6 like)
- Ipcef1 (interaction protein for cytohesin exchange factors 1)
- Itsn1 (intersectin 1 (SH3 domain protein 1A))
- Itsn2 (intersectin 2)
- Lcp1 (lymphocyte cytosolic protein 1)
- Lcp2 (lymphocyte cytosolic protein 2)
- Lin7a (lin-7 homolog A, crumbs cell polarity complex component)
- Lin7b (lin-7 homolog B, crumbs cell polarity complex component)
- Lin7c (lin-7 homolog C, crumbs cell polarity complex component)
- Mnat1 (menage a trois 1)
- Mnmip1 (manchette microtubule inner protein 1)
- Ndc1 (NDC1 transmembrane nucleoporin)
- Nipsnap3a (nipsnap homolog 3A)
- Nipsnap3b (nipsnap homolog 3B)
- Nostrin (nitric oxide synthase trafficker)
- Orc4 (origin recognition complex, subunit 4)
- Patl1 (protein associated with topoisomerase II homolog 1 (yeast))
- Patl2 (protein associated with topoisomerase II homolog 2 (yeast))
- Pdzd11 (PDZ domain containing 11)
- Pex3 (peroxisomal biogenesis factor 3)
- Pex5 (peroxisomal biogenesis factor 5)
- Pex5l (peroxisomal biogenesis factor 5-like)
- Pfdn2 (prefoldin 2)
- Phax
- Pls1 (plastin 1 (I-isoform))
- Pls3 (plastin 3 (T-isoform))
- Rad52 (RAD52 homolog, DNA repair protein)
- Ranbp10 (RAN binding protein 10)
- Ranbp9 (RAN binding protein 9)
- Raph1 (Ras association (RalGDS/AF-6) and pleckstrin homology domains 1)
- Reps1 (RalBP1 associated Eps domain containing protein)
- Reps2 (RALBP1 associated Eps domain containing protein 2)
- Sh2d2a (SH2 domain containing 2A)
- Sh2d4a (SH2 domain containing 4A)
- Sh2d4b (SH2 domain containing 4B)
- Sh2d6 (SH2 domain containing 6)
- Sh2d7 (SH2 domain containing 7)
- Sh3bgr (SH3-binding domain glutamic acid-rich protein)
- Sh3bgrl2 (SH3 domain binding glutamic acid-rich protein like 2)
- Sh3d19 (SH3 domain protein D19)
- Sh3gl1 (SH3-domain GRB2-like 1)
- Sh3gl2 (SH3-domain GRB2-like 2)
- Sh3gl3 (SH3-domain GRB2-like 3)
- Sh3glb1 (SH3-domain GRB2-like B1 (endophilin))
- Sh3glb2 (SH3-domain GRB2-like endophilin B2)
- Sh3kbp1 (SH3-domain kinase binding protein 1)
- Snx17 (sorting nexin 17)
- Snx31 (sorting nexin 31)
- Sorbs2 (sorbin and SH3 domain containing 2)
- Sorbs3 (sorbin and SH3 domain containing 3)
- Spryd3 (SPRY domain containing 3)
- Strip2 (striatin interacting protein 2)
- Strn (striatin, calmodulin binding protein)
- Tex16 (testis expressed gene 16)
- Thoc5 (THO complex 5)
- Tmed8 (transmembrane p24 trafficking protein 8)
- Trdn (triadin)
- Vbp1 (von Hippel-Lindau binding protein 1)
- Vps11 (VPS11, CORVET/HOPS core subunit)
- Vps18 (VPS18 CORVET/HOPS core subunit)
- Wdr45 (WD repeat domain 45)
- Wdr45b (WD repeat domain 45B)
- Wipi2 (WD repeat domain, phosphoinositide interacting 2)

Genes annotated directly: enables, ISS; IBA; IEA; ISO (8):
- Ccdc134 (coiled-coil domain containing 134)
- Chpf2 (chondroitin polymerizing factor 2)
- Ints4 (integrator complex subunit 4)
- Ints6 (integrator complex subunit 6)
- Nipsnap1 (nipsnap homolog 1)
- Prpf31 (pre-mRNA processing factor 31)
- Strip1 (striatin interacting protein 1)
- Xk (X-linked Kx blood group antigen, Kell and VPS13A binding protein)

Genes annotated directly: enables, ISO (44):
Mlph, Lrrc49, Brd9, Rad50, Ppp1r3c, Ecsit, Hcfc1, Gphn, Trim12c, Rufy1, Cox7a2l, Tjp2, Insc, Ercc4, Tnnt2, Trim5, Trim30d, Ppp4r2, Irgm1, Nefh, Tpgs2, Tpgs1, Prkaa2, Iqsec2, Mavs,
Pold3, Trim30c, Tirap, Zfp600, Trim30a, Synpo2, Traf3ip3, Zfp1005, Nlrp3, Igtp, Ppp2r3a, Xrcc4, Cux1, Irgm2, Bfar, Synm, Wwc1, Trim55, Lrrc7

Genes annotated directly: enables, IEA (8):
- Aimp2 (aminoacyl tRNA synthetase complex-interacting multifunctional protein 2)
- Cep152 (centrosomal protein 152)
- Fscn1 (fascin actin-bundling protein 1)
- Fscn2 (fascin actin-bundling protein 2)
- Fscn3 (fascin actin-bundling protein 3)
- Tma16 (translation machinery associated 16)
- Tmem70 (transmembrane protein 70)
- Wars1 (tryptophanyl-tRNA synthetase1)

Genes annotated directly: enables, ISS; IEA; ISO (20):
Bbs4, Brca2, Faf2, Fam120a, Gas6, Gorab, Irgq, Kank1, Mob4, Pak4, Pdcd6, Prpf6, Rbm33, Rhou, Sike1, Smdt1, Steep1, Tasor2, Trim11, Wdr73

Genes annotated directly: enables, IBA; IEA; ISO (9):
Aph1a Chpf Hcst Ice1 Msl1 Nufip1 Tcap Tmem81 Wipi1

Genes annotated directly: enables, ISS; ISO (9):
Ank3 Cd247 Elof1 Fbxw7 Gatad2a Myo1f Serinc1 Slmap Smim26

Genes annotated directly: enables, IBA; ISO (5):
Aph1b, Aph1c, Golga5, Ostc, Srrt

Shown not to apply (1):
- Cox7a2l : enables, IDA PMID:27775717
